renal hypomagnesemia 4
Xenopus laevis, Alliance of Genome Resources disease annotations

A hypomagnesemia characterized by isolated hypomagnesemia due to renal loss with normal serum calcium levels and urinary calcium excretion that has material basis in homozygous mutation in the EGF gene on chromosome 4q25.

Identifier: DOID:0060882
Synonyms: EGF-RELATED CONDITION; HOMG4; normocalciuric renal hypomagnesemia
Parent terms: is a primary hypomagnesemia; is a renal tubular transport disease
Evidence codes: IEA electronic annotation

Associated genes (1):
- egf.L (epidermal growth factor L homeolog): implicated via orthology, IEA based on EGF (Hsa)
